Horsepox virus HSPV011c (ankyrin repeats)
Homo sapiens, Enrichr library Virus-Host PPI P-HIPSTer 2020

Set type: human proteins that interact, or are predicted to interact, with a virus or viral protein
Resource: http://phipster.org/

Genes (452):
OTC NFKBIB UBD VARS1 KIAA1217 PPP2CA ETS1 ANKDD1B ASB6 GATA6 STK25 TUBB3 CLIP3 ANKRD19P TRPA1 CASP12 ANKRD34B POTEA TTBK1 ANKRD42 DYRK1A YWHAG AURKA A8MYG8 NUDT12
PPP1CA ANKRD24 ANKAR GABPB1 ANKRD52 ANKRD17 BAIAP2L1 SRPK2 PLK4 EHMT2 ASZ1 PEX5 ABTB1 NANOG POTEJ ASB13 ESPNL WTIP ANKRD30BL ULK3 PRKY MTPN MAPK6 APP ASB3
YWHAQ POTED UBC BCORL1 ANK3 ANKRD33 ANK2 BAG3 PRKD2 OSBPL1A NOTCH2 MELK ANKRD36 TP53BP2 PSME3 CDK1 MYO16 HSPA5 REL POTEC TRPC5 YWHAB BRCA1 ANKRD23 ANKRD16
MATK ZNF185 ASPG ANKRD6 POU1F1 RAX2 ANKRD13A GRB2 GRK3 PRKCA PPP1R12B PSMD10 MAST4 DMD MAPK1 ANKRD20A4P SOX2 ASB14 ANKRD18B SOWAHD KRIT1 ARGFX TRIB3 SEBOX CUL3
ANKRD54 PCGF6 TUBB4A ASB15 STK4 OSTF1 TRPC7 LRRK2 CDK5 CDK4 SUMO2 NOTCH3 ANKRD53 RELB TAP2 ANKRD1 HIPK4 ASB10 GLS MIB1 TRAF3 TRPV2 EGFR ESR1 NFKBIA
BARD1 ANKRD45 TUBA1C CDKN2B KANK2 AGAP11 PRKAA1 RNASEL AGAP1 ANKRD18A CASP9 YWHAE CTNNB1 AKT1 ANKRD55 TRANK1 PPP1R12A ANKLE1 PRKCD USH1G RAD23B TRPC4 TUBB6 ANKRD61 HOXD3
ANKRD20A1 ANKRD36B ANKRD66 CDK11B SHANK3 ANKS1B TRAF6 HSPA8 STAT3 ANKRA2 NUB1 FEM1A SRC SCGB1A1 STX7 ABTB2 SIN3A GIT2 ABTB3 MAP2K3 ANKRD20A3P ANKRD13B TRIM28 HECTD1 ACAP3
CDKL1 PRKG1 ANKRD35 ANKRD31 RIPK4 PRKACA SLF1 ANKRD10 CHERP CASKIN2 IGF1R SGTA CLIP4 ANKRD50 ASB18 ANKK1 ANKRD20A8P DST PHKG2 CASP4 ERBB2 ANKHD1 ASB7 TRPV1 ESPN
CDKN2C BRD10 ANKLE2 SUMO1 RPS6KA1 MSN TRPV5 DAPK1 IBTK NFKB1 ANKEF1 TIGD7 ANKRD36C PSKH1 CAMTA1 ASB1 CDK6 AGAP2 EHMT1 KANK4 SOWAHB ANKRD49 CCDC87 PSME1 ANKFN1
LMX1B ANKS6 ANKS1A SHANK1 CLPB ZDHHC13 PPP1R13L ANKRD30B HSPA4 CSNK1A1 ERBB4 FN1 RPS6KL1 CBL ANKRD26P1 KIDINS220 ANKIB1 NFKBID SMAP2 POTEB2 AGAP7P ANKRD34C ANKRD13C AGAP5 PRKCI
ASB11 TNKS PPP1CC YWHAZ TNNI3K DAPK3 PLA2G6 ANKRD40 TUBB2B DGKZ AGAP3 PHKG1 CASP8 KANK3 CDKN2A TUBB2A ANKRD63 STK26 STK24 VDR PIM3 GRK1 NOTCH4 ASB16 ASB8
CDC23 Q5T2P9 CALM1 ANKS4B CASP10 PPP1CB CSNK1E ANKRD65 TNIK SQSTM1 OBI1 ANKMY1 KANK1 RFXANK A8MQB9 SPTBN1 TRPC6 MAPK3 TRPC1 ADAP1 CCDC144A CAMTA2 ANKRD44 ANKRD60 GSK3B
RELA HACE1 CSNK1D LRRK1 TANC1 ANKRD28 BCL3 ASAP1 ABL1 ANKDD1A NRARP CDK2 ANKRD27 PPP1R16B POTEB PPP1R12C PLK1 FHL2 CASP2 NOTCH1 PRICKLE2 TSNARE1 RPL35 TUBA1B ERBB3
TUBB4B PLK2 GRK2 ASB2 YWHAH ANKRD2 ASAP3 ANKRD33B CDX4 PRKACB PPP1R13B ANKRD20A5P CASP7 SRPK1 CDK20 NFKBIZ CASKIN1 RBPJ MIB2 GABPB2 EZR ZDHHC17 CDKN2D LIMS2 PAK1
TUBB TNKS2 GIT1 GATA2 ASB5 PIM2 ANKRD62 NFKBIL1 ANHX ANKFY1 ANKRD39 RAI14 CSE1L AURKC ASB12 ASB9 FANK1 BCOR POTEG CCDC144BP ANKRD22 TEX14 SNCAIP TUBB8 ACBD7
DZANK1 ACTN1 CLK4 ANKMY2 ANK1 TANC2 RAB23 MPHOSPH8 DCLK3 PNCK CSNK2A1 MAPK8 MACF1 ANKZF1 DGKI Q5SRD3 UACA TUBA1A CTTNBP2 PPP1R16A FEM1C O75505 ANKRD20A2P PRICKLE1 LIG4
ANKRD34A ANKRD26 MAPK14 PAK2 ANKRD37 GLS2 SFN ANKRD7 PXN ASB4 EP300 IRX1 ACAP2 FEM1B HOXD8 NFKB2 TP53 TRPV6 ANKRD30A NFKBIE POTEI PRKACG ACAP1 PRKCH PDPK2P
BANK1 TRPV4 ANKRD11 ANKRD29 POTEH HGS ANKRD46 GPANK1 INVS PLA2G12A CASP3 TUBA4A PPP1R27 ANKS3 PLA2G12B GRK5 TONSL ANKRD9 ASAP2 POTEE POTEM STAT1 ANKRD12 POTEF CASP1
ILK IKBKB
